UBE2D1 (Homo sapiens): relations recorded in curated interaction databases

UBE2D1 interacts with AHCYL1 (BioGRID) [PMID 22939629]; AMFR (IntAct/BioGRID) [PMID 19549727, 19690564, 24810856]; ANAPC11 (BioGRID) [PMID 19475398, 19826003, 20080579, 26329581, 32307883]; ANXA1 (IntAct/BioGRID) [PMID 21900206]; ANXA7 (IntAct/BioGRID) [PMID 21900206]; APEX1 (BioGRID) [PMID 28986522]; APOA1 (BIND) [PMID 15494311]; AREL1 (BioGRID) [PMID 23479728, 25723849, 26949039, 27162139]; ARIH1 (BioGRID) [PMID 15236971, 27312108, 28790309, 29311602]; ARIH2 (IntAct/BioGRID) [PMID 19549727, 27312108]; ARK2C (IntAct/BioGRID) [PMID 19690564]; ARRDC3 (IntAct/BioGRID) [PMID 32296183]; ASB1 (HPRD) [PMID 16325183]; ASB12 (HPRD) [PMID 16325183]; ASB2 (BioGRID/HPRD) [PMID 16325183, 19300455]; ASB4 (BioGRID) [PMID 24586788]; ASB9 (BioGRID) [PMID 20302626]; ATM (BIND) [PMID 15494311]; ATP6V1F (BioGRID) [PMID 22939629]; BABAM2 (BioGRID) [PMID 14636569]; BARD1 (BioGRID) [PMID 11278247, 12485996, 12890688, 14636569, 19916563, 24507701]; BFAR (IntAct/BioGRID) [PMID 19549727]; BIRC2 (BIND/IntAct/BioGRID) [PMID 12525502, 15494311, 19854138, 21048196, 21113135, 21931591 and 7 more]; BIRC3 (BIND/IntAct/BioGRID) [PMID 12525502, 15494311, 16395405, 21113135, 21931591, 24633224 and 1 more]; BIRC6 (BioGRID) [PMID 15300255].
UBE2D1 interacts with BIRC7 (BioGRID) [PMID 21113135]; BIRC8 (IntAct/BioGRID) [PMID 19549727]; BRCA1 (BioGRID) [PMID 11278247, 12485996, 12732733, 12887909, 12890688, 14636569 and 6 more]; BRCC3 (BioGRID) [PMID 14636569]; BRIX1 (IntAct) [PMID 19549727]; BRMS1 (BioGRID) [PMID 23269275]; BTRC (BioGRID) [PMID 20378537]; C7orf25 (IntAct/BioGRID) [PMID 21900206]; CADPS2 (IntAct/BioGRID) [PMID 19690564]; CAND1 (BioGRID) [PMID 11278995]; CAND2 (BioGRID) [PMID 11278995]; CASP8 (IntAct) [PMID 19427028]; CBL (BioGRID) [PMID 18508924, 18632619, 20675402, 31120930]; CBLC (BioGRID) [PMID 14661060]; CCND1 (BIND/IntAct) [PMID 15494311, 21952639]; CCNE1 (IntAct) [PMID 21952639]; CD82 (BIND) [PMID 15494311]; CDC5L (BioGRID) [PMID 20467437]; CDK7 (BioGRID) [PMID 21157430]; CDKN1A (IntAct/BioGRID) [PMID 21900206]; CHFR (IntAct/BioGRID) [PMID 11807090, 19549727, 20388495, 22285184, 32296183]; CNOT4 (BioGRID) [PMID 19346402]; CNPY2 (BioGRID) [PMID 29707137]; COP1 (BioGRID) [PMID 21625211, 25117710]; CRBN (BioGRID) [PMID 26909574, 33470442, 34027417, 34489457].
UBE2D1 interacts with CREBBP (BioGRID) [PMID 19805293]; CRYAB (BioGRID) [PMID 17081987]; CSTF3 (BIND) [PMID 15494311]; CTNNB1 (BioGRID) [PMID 18851830]; CTSD (BIND) [PMID 15494311]; CUL1 (IntAct) [PMID 22660580]; CUL2 (BioGRID) [PMID 17132228, 17183367]; CUL3 (IntAct/BioGRID) [PMID 17543862, 19427028]; CUL4A (BioGRID) [PMID 34240781]; CUL5 (HPRD) [PMID 16325183]; CYP3A4 (BioGRID) [PMID 25451919]; DDB2 (BIND) [PMID 15494311]; DLG2 (BIND) [PMID 15494311]; DTL (BioGRID) [PMID 20129063]; DTX1 (IntAct/BioGRID) [PMID 19690564]; DTX2 (IntAct/BioGRID) [PMID 21516116, 25416956, 32296183, 36197986]; DTX3 (IntAct/BioGRID) [PMID 19549727, 32296183]; DTX3L (IntAct/BioGRID/HPRD) [PMID 12670957, 19549727, 19818714, 35037691, 36197986]; DYRK2 (BioGRID) [PMID 23362280]; DZIP3 (IntAct/BioGRID) [PMID 12538761, 19549727]; EHD1 (BIND) [PMID 15494311]; EI24 (IntAct) [PMID 19549727]; EIF1B (IntAct) [PMID 17353931]; ELF3 (IntAct) [PMID 19549727]; EP300 (BioGRID) [PMID 12690203, 19805293].
UBE2D1 interacts with EPS15 (BioGRID) [PMID 17588522]; F12 (BioGRID) [PMID 18838541]; FAF2 (BioGRID) [PMID 20160012]; FBXL19 (IntAct) [PMID 22660580]; FBXL2 (BioGRID) [PMID 26037928]; FBXL20 (BioGRID) [PMID 34587475]; FBXO2 (BioGRID) [PMID 16682404]; FBXO7 (BioGRID) [PMID 27503909]; FGF4 (BIND) [PMID 15494311]; FLI1 (BIND) [PMID 15494311]; FLRT1 (BIND) [PMID 15494311]; FOS (BioGRID) [PMID 8524278]; FOSL1 (BIND) [PMID 15494311]; FZR1 (BioGRID) [PMID 18485873]; GADD45A (IntAct/BioGRID) [PMID 21900206]; GAL (BIND) [PMID 15494311]; GNB2 (IntAct) [PMID 32814053]; GSK3B (IntAct/BioGRID) [PMID 21900206]; GSTP1 (BIND) [PMID 15494311]; GTF2H1 (BIND) [PMID 15494311]; HBB (BIND) [PMID 15494311]; HBE1 (BIND) [PMID 15494311]; HDAC1 (IntAct) [PMID 16374504]; HDAC6 (BioGRID) [PMID 17588522, 33020410]; HECTD1 (BioGRID) [PMID 33853758, 33961781].
UBE2D1 interacts with HECW1 (BioGRID) [PMID 25723849]; HERC2 (BioGRID) [PMID 27259994]; HERC3 (BioGRID) [PMID 9575161]; HERC5 (BioGRID) [PMID 15331633, 35671810]; HIF1A (BioGRID) [PMID 15611064]; HSD17B10 (IntAct/BioGRID) [PMID 21900206]; HUWE1 (BioGRID) [PMID 9575161, 15989956, 16269333, 18488021, 22016339, 25723849 and 1 more]; IGBP1 (BioGRID) [PMID 22939629]; IGF2 (BIND) [PMID 15494311]; IGF2-AS (BIND) [PMID 15494311]; ITCH (BioGRID) [PMID 25723849, 28747490, 30017913]; KAT2B (BioGRID) [PMID 21209460]; KCTD17 (BioGRID) [PMID 25270598]; KDM2B (BioGRID) [PMID 22825849]; KEAP1 (BioGRID) [PMID 33173725]; KLHL13 (BioGRID) [PMID 17543862]; KLHL2 (BioGRID) [PMID 23838290]; KLHL9 (BioGRID) [PMID 17543862]; LMO1 (BIND) [PMID 15494311]; LNPK (BioGRID) [PMID 27387505]; LRR1 (BioGRID) [PMID 21074724]; LRSAM1 (IntAct/BioGRID) [PMID 19549727, 26811492, 28335037]; LTN1 (BioGRID) [PMID 30244831]; MAP3K1 (IntAct/BioGRID) [PMID 19690564]; MARCHF1 (BioGRID) [PMID 14722266].
UBE2D1 interacts with MARCHF2 (BioGRID) [PMID 14722266]; MARCHF4 (BioGRID) [PMID 14722266]; MARCHF5 (BioGRID) [PMID 19741096, 33657094, 36136752]; MARCHF7 (BioGRID) [PMID 24905733]; MARCHF8 (BioGRID) [PMID 14722266]; MCM2 (BioGRID) [PMID 25963833]; MDM2 (BioGRID) [PMID 9450543, 12646252, 12690203, 14671306, 15001357, 15013777 and 34 more]; MDM4 (BioGRID/HPRD) [PMID 12393902, 17301054]; MEN1 (BIND) [PMID 15494311]; MEOX2 (BioGRID) [PMID 32296183]; MGRN1 (IntAct/BioGRID) [PMID 17229889, 19549727]; MIB1 (IntAct/BioGRID) [PMID 19690564]; MIB2 (BioGRID) [PMID 36719382]; MID1 (IntAct/BioGRID) [PMID 19549727, 21143188, 21296087, 25207814, 25278022, 25416956 and 2 more]; MID2 (IntAct/BioGRID) [PMID 21143188, 25416956, 32296183]; MKNK1 (IntAct/BioGRID) [PMID 21900206]; MKRN1 (IntAct/BioGRID) [PMID 32296183]; MKRN2 (IntAct/BioGRID) [PMID 25416956, 32194692, 32296183]; MKRN3 (IntAct/BioGRID) [PMID 19549727, 25416956, 33744966, 34692086]; MMP1 (BIND) [PMID 15494311]; MRPL23 (BIND) [PMID 15494311]; MUL1 (IntAct/BioGRID) [PMID 19690564, 21597459, 26018823, 28763789, 31929179]; MYLIP (BioGRID) [PMID 21685362, 21734303, 29707137]; NBN (BioGRID) [PMID 23115235]; NCAM1 (BIND) [PMID 15494311].
UBE2D1 interacts with NEDD4 (BioGRID) [PMID 17426036, 18632619, 19240029, 20051513, 21936852, 21953697 and 6 more]; NEDD4L (BioGRID) [PMID 9575161, 21396940, 24071738, 28972136, 33282879, 33769697]; NEURL1 (BioGRID) [PMID 18077452]; NFKBIA (BioGRID) [PMID 9362451, 9409737]; NHLRC1 (IntAct/BioGRID) [PMID 15930137]; NQO1 (BioGRID) [PMID 27733512]; NR1H2 (IntAct/BioGRID) [PMID 21900206]; NUP98 (BIND) [PMID 15494311]; OBI1 (BioGRID) [PMID 31160578]; OTUB1 (IntAct/BioGRID) [PMID 19549727, 22124327, 24071738, 24403071, 26752685, 32049508 and 2 more]; PAIP2 (IntAct) [PMID 16601676]; PC (BIND) [PMID 15494311]; PELI1 (BioGRID) [PMID 19264966]; PJA2 (IntAct/BioGRID) [PMID 19690564]; PLEKHB1 (BIND) [PMID 15494311]; PMAIP1 (BioGRID) [PMID 32913203]; POLL (BioGRID) [PMID 17588522]; POLM (BioGRID) [PMID 17588522]; PRCP (BIND) [PMID 15494311]; PRKN (BioGRID) [PMID 24647965, 27312108]; PSMB7 (BioGRID) [PMID 22939629]; PYGM (BIND) [PMID 15494311]; RABGEF1 (BioGRID) [PMID 17341663]; RAG1 (BioGRID) [PMID 19118899, 26124138]; RASGRP2 (BIND) [PMID 15494311].
UBE2D1 interacts with RBCK1 (BioGRID) [PMID 17006537]; RBL1 (BIND) [PMID 15494311]; RBX1 (IntAct/BioGRID) [PMID 10713156, 12504025, 12925736, 14960280, 15103331, 15107402 and 81 more]; RCHY1 (BioGRID) [PMID 24367557, 27903893]; RELA (BIND/BioGRID) [PMID 14690596, 15494311]; RFFL (BioGRID) [PMID 18450452]; RFWD3 (IntAct/BioGRID) [PMID 19549727, 19690564]; RIGI (BioGRID) [PMID 17719635]; RING1 (IntAct/BioGRID) [PMID 19549727, 19956605, 32296183]; RIPK1 (IntAct) [PMID 21931591]; RIPK2 (IntAct) [PMID 21931591]; RIPK3 (IntAct) [PMID 21931591]; RIPK4 (IntAct) [PMID 21931591]; RLIM (IntAct/BioGRID) [PMID 19164295, 19549727, 22596162, 26926424, 30413534]; RNF10 (IntAct/BioGRID) [PMID 19549727, 33961781]; RNF103 (IntAct/BioGRID) [PMID 19690564]; RNF11 (BIND/IntAct/BioGRID/HPRD) [PMID 14562029, 19549727, 19690564, 32296183]; RNF111 (IntAct/BioGRID) [PMID 19549727, 19690564, 25416956]; RNF114 (IntAct/BioGRID) [PMID 19549727, 21571784, 28625874, 31209351, 33961781]; RNF115 (IntAct/BioGRID) [PMID 19690564, 25416956, 31515488, 32296183]; RNF122 (BioGRID) [PMID 20553626]; RNF123 (BioGRID) [PMID 29676528, 33961781]; RNF125 (IntAct/BioGRID) [PMID 19549727, 21571784, 27411375, 32296183]; RNF126 (IntAct/BioGRID/HPRD) [PMID 16189514, 19549727, 25416956, 31515488, 32296183, 34643674]; RNF128 (BioGRID) [PMID 12705856, 31715145, 34416429].
UBE2D1 interacts with RNF13 (IntAct/BioGRID) [PMID 19690564, 22890573]; RNF130 (IntAct/BioGRID) [PMID 16549277, 19690564]; RNF14 (IntAct/BioGRID) [PMID 19549727, 25416956]; RNF144A (BioGRID) [PMID 29311602]; RNF146 (BioGRID) [PMID 25327252]; RNF150 (IntAct/BioGRID) [PMID 19690564]; RNF166 (IntAct/BioGRID) [PMID 19549727]; RNF167 (IntAct/BioGRID) [PMID 16314844, 19690564, 33650289, 35114100]; RNF168 (BioGRID) [PMID 26508657, 27462807, 31501315]; RNF181 (IntAct/BioGRID) [PMID 18331836, 19690564, 26711259, 32296183]; RNF182 (IntAct/BioGRID) [PMID 18298843, 32296183]; RNF185 (IntAct/BioGRID) [PMID 19549727, 32296183]; RNF2 (IntAct/BioGRID) [PMID 11513855, 19549727, 32296183]; RNF207 (BioGRID) [PMID 34634443]; RNF216 (BioGRID) [PMID 29311602, 31087003]; RNF25 (IntAct/BioGRID) [PMID 14517261, 19549727, 19690564, 32296183, 33961781]; RNF26 (IntAct/BioGRID) [PMID 19549727, 32614325]; RNF31 (BioGRID) [PMID 17006537, 17069764, 27312108, 29311602, 30017913]; RNF38 (IntAct/BioGRID) [PMID 19549727]; RNF4 (IntAct/BioGRID) [PMID 18408734, 19549727, 19690564, 21857666, 23504328, 23560854 and 8 more]; RNF43 (IntAct/BioGRID) [PMID 19690564]; RNF5 (IntAct/BioGRID) [PMID 19549727, 25416956, 32296183]; RNF6 (BioGRID) [PMID 19345326, 35926709]; RNF7 (IntAct/BioGRID/HPRD) [PMID 16325183, 18799729, 19037258, 19549727, 20603330, 21737450 and 6 more]; RNF8 (BioGRID) [PMID 11322894, 22266820].
UBE2D1 interacts with RPL28 (IntAct) [PMID 19549727]; RPS17 (IntAct) [PMID 19549727]; RPS27A (IntAct/DIP) [PMID 21857666, 22842904]; RPS7 (IntAct) [PMID 19549727]; RRM1 (BIND) [PMID 15494311]; SF1 (BIND) [PMID 15494311]; SH3BGRL2 (BioGRID) [PMID 22939629]; SH3RF1 (BioGRID) [PMID 19710010]; SHPRH (BioGRID) [PMID 31434570]; SIAH1 (IntAct/BioGRID/HPRD) [PMID 11389839, 18070888, 18298843, 19549727, 20181957]; SIAH2 (BioGRID) [PMID 18070888, 19240029, 26160177]; SIRT6 (IntAct/BioGRID) [PMID 21900206]; SIVA1 (BioGRID) [PMID 23462994]; SKP1 (IntAct/BioGRID) [PMID 10973499, 17081987, 22660580]; SLC1A2 (BIND) [PMID 15494311]; SLC3A2 (BIND) [PMID 15494311]; SLC6A5 (BIND) [PMID 15494311]; SMURF1 (BioGRID) [PMID 20804422, 25723849]; SMURF2 (BioGRID) [PMID 20858899, 24709419, 25723849, 32669362]; SNCA (IntAct) [PMID 21358815]; SNURF (IntAct) [PMID 19690564]; SPI1 (BIND) [PMID 15494311]; SPOP (BioGRID) [PMID 26344096]; STAM2 (BioGRID) [PMID 17588522]; STUB1 (IntAct/BioGRID/HPRD) [PMID 11557750, 12574167, 15198682, 15215316, 15466472, 16307917 and 41 more].
UBE2D1 interacts with SYT8 (BIND) [PMID 15494311]; TAF1D (IntAct/BioGRID) [PMID 21900206]; TBL1X (BioGRID) [PMID 14980219]; TBL1XR1 (BioGRID) [PMID 14980219]; TCN1 (BIND) [PMID 15494311]; THRSP (BioGRID) [PMID 33961781]; TKT (BioGRID) [PMID 22939629]; TMEM129 (BioGRID) [PMID 25030448]; TMEM41B (BIND) [PMID 15494311]; TNFAIP3 (BioGRID) [PMID 15258597, 28892081]; TNNT1 (IntAct/BioGRID) [PMID 21900206]; TOM1 (BioGRID) [PMID 19578373]; TOPORS (IntAct/BioGRID) [PMID 15247280, 18077445, 19053840, 19690564, 33961781]; TRAF2 (BioGRID) [PMID 20577214, 34117217]; TRAF4 (BioGRID) [PMID 29715200, 33991522]; TRAF6 (IntAct/BioGRID) [PMID 19549727]; TRAF7 (IntAct/BioGRID) [PMID 19549727]; TRAIP (BioGRID) [PMID 17544371]; TRIM10 (BioGRID) [PMID 21143188]; TRIM11 (BioGRID) [PMID 21143188]; TRIM17 (IntAct/BioGRID) [PMID 19549727, 21143188, 22493164]; TRIM2 (IntAct/BioGRID) [PMID 19549727, 21143188, 36481767]; TRIM21 (BioGRID) [PMID 17579016, 21045130, 33900537]; TRIM22 (BioGRID) [PMID 32814880]; TRIM23 (BioGRID) [PMID 15684077, 16413270].
UBE2D1 interacts with TRIM24 (BioGRID) [PMID 32324863]; TRIM25 (IntAct/BioGRID) [PMID 17392790, 19549727, 22350887, 24810856, 27626314, 30118695 and 3 more]; TRIM26 (IntAct/BioGRID) [PMID 19549727]; TRIM27 (IntAct/BioGRID) [PMID 19549727, 21143188, 31747314, 33251042]; TRIM28 (BioGRID) [PMID 20864041]; TRIM3 (IntAct/BioGRID) [PMID 24393003, 32296183, 36481767]; TRIM31 (IntAct/BioGRID) [PMID 19549727, 21143188, 27929086, 34016972, 34650049, 35217669]; TRIM32 (BioGRID) [PMID 16816390, 21143188, 22745133, 23408431, 25701873]; TRIM35 (IntAct/BioGRID) [PMID 19549727]; TRIM37 (BioGRID) [PMID 21143188]; TRIM38 (BioGRID) [PMID 21143188]; TRIM39 (IntAct/BioGRID/HPRD) [PMID 16189514, 19549727, 21516116, 22493164, 22529100, 25416956 and 1 more]; TRIM41 (BioGRID) [PMID 36705889]; TRIM43 (IntAct/BioGRID) [PMID 19549727]; TRIM45 (BioGRID) [PMID 21143188, 36681779]; TRIM5 (BIND/IntAct/BioGRID) [PMID 15494311, 19549727]; TRIM50 (IntAct/BioGRID) [PMID 21143188, 31176697, 32296183]; TRIM54 (IntAct/BioGRID) [PMID 32296183]; TRIM55 (IntAct/BioGRID) [PMID 19549727]; TRIM6 (BIND) [PMID 15494311]; TRIM62 (IntAct/BioGRID) [PMID 32296183]; TRIM63 (BioGRID) [PMID 17426036, 19240029, 21396940]; TRIM69 (BioGRID) [PMID 23131556]; TRIM7 (BioGRID) [PMID 21143188, 31802035, 32641828]; TRIM72 (BioGRID) [PMID 35858925].
UBE2D1 interacts with TRIM8 (IntAct/BioGRID) [PMID 19549727, 32296183]; TRIP12 (BioGRID) [PMID 9575161, 18627766, 19028681, 23663701, 33961781]; TSC22D1 (IntAct/BioGRID) [PMID 21900206]; TSPAN32 (BIND) [PMID 15494311]; TTLL12 (BioGRID) [PMID 22939629]; UBA1 (IntAct/BioGRID/HPRD) [PMID 11807090, 15930137, 16325183, 17597759, 21358815, 22069333 and 5 more]; UBA52 (IntAct/DIP) [PMID 21857666, 22842904]; UBA6 (BioGRID) [PMID 17597759]; UBASH3B (BioGRID) [PMID 17588522]; UBB (IntAct/DIP) [PMID 19427028, 21857666, 22842904]; UBC (IntAct/DIP/BioGRID) [PMID 21095585, 21857666, 21952639, 22842904, 29667579, 30884854 and 1 more]; UBE2B (BioGRID) [PMID 22939629]; UBE2D2 (BioGRID) [PMID 22939629]; UBE2D3 (BioGRID) [PMID 33961781]; UBE2G1 (IntAct) [PMID 22660580]; UBE2L3 (IntAct) [PMID 19427028]; UBE2V1 (IntAct) [PMID 19427028]; UBE3A (BioGRID/HPRD) [PMID 8090726, 8576257, 9450543, 9575161, 10066826, 14517261 and 7 more]; UBE3C (BioGRID) [PMID 9575161, 11278995, 12692129, 16601690, 22939629, 25723849 and 2 more]; UBE4A (IntAct/BioGRID) [PMID 19690564]; UBE4B (BioGRID) [PMID 22939629]; UBL7 (BioGRID) [PMID 22939629]; UBOX5 (IntAct/BioGRID/HPRD) [PMID 11274149, 19549727]; UBQLN1 (BioGRID) [PMID 22939629]; UBR1 (BioGRID) [PMID 11278995].
UBE2D1 interacts with UBR5 (BioGRID) [PMID 22939629]; UBTD1 (IntAct/BioGRID) [PMID 24211586, 32296183]; UBXN7 (BioGRID) [PMID 22939629]; UFL1 (IntAct) [PMID 19690564]; UFM1 (BioGRID) [PMID 19690564, 22939629]; UHRF1 (BioGRID) [PMID 29506131, 30104358, 31481468, 33170271, 33961781, 34581668]; UHRF2 (IntAct/BioGRID) [PMID 14741369, 21952639, 29506131]; UNK (BioGRID) [PMID 22939629]; UPP1 (BioGRID) [PMID 22939629]; URGCP (BioGRID) [PMID 33961781]; USP21 (BioGRID) [PMID 31951392]; USP34 (BioGRID) [PMID 22939629]; USP9X (BioGRID) [PMID 11278995, 22939629]; UTRN (BioGRID) [PMID 22939629]; UVRAG (BIND) [PMID 15494311]; UVSSA (BioGRID) [PMID 29323787]; VCP (IntAct/BioGRID) [PMID 27762274, 32814053]; VHL (BioGRID) [PMID 20639871]; WDR1 (BioGRID) [PMID 22939629]; WDR4 (BioGRID) [PMID 22939629]; WEE1 (BIND) [PMID 15494311]; WWP1 (BioGRID) [PMID 25723849]; WWP2 (BioGRID) [PMID 25723849, 27295432]; XIAP (IntAct/BioGRID) [PMID 12525502, 15300255, 15749826, 17318174, 19549727, 21113135 and 6 more]; YAP1 (BioGRID) [PMID 22939629].
UBE2D1 interacts with ZFYVE19 (BioGRID) [PMID 22939629]; ZNF598 (BioGRID) [PMID 30293783]; ZNFX1 (IntAct) [PMID 19549727]; ZNRD2 (BioGRID) [PMID 22939629]; ZNRF1 (IntAct/BioGRID) [PMID 19549727, 19690564, 22797923, 32296183]; ZNRF2 (BioGRID) [PMID 19690564, 32265276]; ZNRF4 (IntAct/BioGRID) [PMID 19690564]; ZPR1 (BIND/BioGRID) [PMID 15494311, 22939629].